GO term: embryonic viscerocranium morphogenesis
Species: Bos taurus
Database: Gene Ontology annotations
Description: The process in which the anatomical structures of the viscerocranium are generated and organized during the embryonic phase. The viscerocranium is the part of the skull comprising the facial bones.
Identifier: GO:0048703
Synonyms: embryonic pharyngeal skeleton morphogenesis
Parent terms: is a embryonic morphogenesis; part of embryonic cranial skeleton morphogenesis
Aspect: biological process
Evidence codes: IBA biological aspect of ancestor; IEA electronic annotation

Genes annotated directly (2):
- MTHFD1L (methylenetetrahydrofolate dehydrogenase (NADP+ dependent) 1 like): involved in, IEA
- NIPBL (NIPBL cohesin loading factor): involved in, IBA
